carbamoyl-phosphate synthase (glutamine-hydrolyzing) activity
Xenopus tropicalis, Gene Ontology annotations

Catalysis of the reaction: hydrogencarbonate + L-glutamine + 2 ATP + H2O = carbamoyl phosphate + L-glutamate + 2 ADP + phosphate + 2 H+.

Identifier: GO:0004088
Synonyms: carbamoyl phosphate synthase (glutamine-hydrolyzing) activity
Parent terms: is a carbon-nitrogen ligase activity, with glutamine as amido-N-donor
Aspect: molecular function
Evidence codes: IBA biological aspect of ancestor; IEA electronic annotation

Genes annotated directly (2):
- cad (carbamoyl-phosphate synthetase 2, aspartate transcarbamylase, and dihydroorotase): enables, IEA | contributes to, IBA
- cps1 (carbamoyl-phosphate synthase 1): enables, IEA | contributes to, IBA
